# interphalangeal joint

Organism: Mus musculus
Source: Alliance of Genome Resources curated wild-type expression
Aspect: anatomical structure

Genes expressed here (7):
- Bmp2 (bone morphogenetic protein 2): (TS22, RNA in situ) PMID:19327734
- Fjx1 (four jointed box 1): (TS22, RNA in situ) PMID:16145673; (TS21, RNA in situ) PMID:16145673
- Gdf5 (growth differentiation factor 5): (TS21, RNA in situ) PMID:28438606; (TS23, RNA in situ) PMID:28438606
- Gdf2 (growth differentiation factor 2): (TS26, RNA in situ) PMID:30723209; (TS23, RNA in situ) PMID:30723209
- Bmpr1b (bone morphogenetic protein receptor, type 1B): (TS21, RNA in situ) PMID:19327734; (TS22, RNA in situ) PMID:19327734
- Prg4 (proteoglycan 4 (megakaryocyte stimulating factor, articular superficial zone protein)): (TS28, RNA in situ) PMID:30723209
- 9530018H14Rik (RIKEN cDNA 9530018H14 gene): (TS21, RNA in situ) PMID:26633036

Further genes annotated to more specific terms (19):
Igf1r Sox9 Slit3 Irx1 Kmt2c Cdon Hoxa13 Trps1 Robo1 Scx Cyp26b1 Igfbp4 Igfbp3 Igfbp5 Glis1 Stc1 Robo2 Chrd Irx2

Identifier: EMAPA:37884
Parent terms: is a autopod joint; part of limb digit
Child terms with annotated genes: forelimb interphalangeal joint (19); hindlimb interphalangeal joint (11); proximal interphalangeal joint (1); distal interphalangeal joint (2)
